BioPlanet 2019
Organism: Homo sapiens
Source: Enrichr
Each entry lists genes taking part in a curated pathway.

Transport of nucleotide sugars: SLC35A3, SLC35B4, SLC35A2, SLC35C1, SLC35D2, SLC35D1, SLC35A1, SLC35B2
UDP-N-acetyl-glucosamine biosynthesis: GFPT1, GFPT2, GNPNAT1, PGM3, UAP1
Ubiquinone and other terpenoid-quinone biosynthesis: COQ5, COQ3, COQ2, TAT, HPD, COQ7, COQ6
Vasopressin-like receptors: OXTR, AVPR2, AVP, AVPR1A, AVPR1B, OXT
Viral dsRNA-TLR3-TRIF complex activation of RIP1: IKBKB, RELA, CHUK, RIPK3, RIPK1, IKBKG, TICAM1
Visceral fat deposits and the metabolic syndrome: ADIPOQ, RXRA, LPL, PPARG, RETN, TNF, NR3C1, HSD11B1
Vitamin A uptake in enterocytes: CLPS, RDH11, RBP2, LRAT, BCO1, PLB1, PNLIP
Vitamin B6 metabolism: PHOSPHO2, PDXK, PSAT1, AOX1, PNPO, PDXP
Vitamin C (ascorbate) metabolism: CYB5R3, GSTO2, GSTO1, SLC23A2, SLC23A1, SLC2A1, SLC2A3, CYB5A
Vitamin D (calciferol) metabolism: CUBN, CYP27B1, CYP24A1, LRP2, CYP2R1, LGMN, GC
Vitamin D biosynthesis: CYP27A1, CYP27B1, PTH, RXRA, VDR, CYP24A1, CYP2R1, GC
Wnt/LRP6 signaling: FZD1, KREMEN2, LRP6, WNT8B, WNT8A, DKK1, DKK2
Zinc efflux and compartmentalization by the SLC30 family: SLC30A8, SLC30A7, SLC30A3, SLC30A6, SLC30A5, SLC30A2, SLC30A1
eIF4E release: RPTOR, RHEB, EIF4EBP1, MLST8, EIF4E, MTOR
